Organism: Arabidopsis thaliana
Source: Gene Ontology annotations
Aspect: cellular component
Evidence codes: IDA direct assay

Genes annotated directly (1):
- AT1G66510 (AAR2 protein family): part of, IDA PMID:36191209

GO term: microprocessor complex
A protein complex that binds to heme and to pri-miRNAs, and is required for the formation of a pre-microRNA (pre-miRNA), the initial step of microRNA (miRNA) biogenesis. The complex is composed of the double-stranded-RNA-specific RNase Drosha (also called RNASEN) and the RNA-binding protein DGCR8 (heme-free or heme-bound forms). Within the complex, DGCR8 function as a molecular anchor necessary for the recognition of pri-miRNA at dsRNA-ssRNA junction and directs RNASEN/Drosha to cleave the 3' and 5' strands of a stem-loop to release hairpin-shaped pre-miRNAs.
Identifier: GO:0070877
Parent terms: is a nuclear protein-containing complex; is a ribonuclease III complex
